microRNA set: positive regulation of granulocyte differentiation (GO:0030854)
Species: Homo sapiens
Database: miEAA, GO Annotations indirect mature

microRNAs (85):
hsa-miR-299-5p, hsa-miR-1470, hsa-miR-922, hsa-miR-9-5p, hsa-miR-6860, hsa-miR-8083, hsa-miR-6721-5p, hsa-miR-216a-3p, hsa-miR-4667-3p, hsa-miR-551b-5p, hsa-miR-612, hsa-miR-4308, hsa-miR-605-3p, hsa-miR-6791-5p, hsa-miR-128-3p, hsa-miR-4635, hsa-miR-331-3p, hsa-miR-4639-5p, hsa-miR-101-3p, hsa-miR-18a-5p, hsa-miR-4789-3p, hsa-miR-2115-3p, hsa-miR-939-3p, hsa-miR-377-3p, hsa-miR-141-5p,
hsa-miR-513a-5p, hsa-miR-4493, hsa-miR-7157-5p, hsa-miR-3960, hsa-miR-221-3p, hsa-miR-1266-3p, hsa-miR-181a-5p, hsa-miR-3681-3p, hsa-miR-6134, hsa-miR-4446-5p, hsa-miR-223-3p, hsa-miR-34a-5p, hsa-miR-142-3p, hsa-miR-452-5p, hsa-miR-6769b-3p, hsa-miR-4755-5p, hsa-miR-7111-3p, hsa-miR-4762-5p, hsa-miR-449a, hsa-miR-17-5p, hsa-miR-34c-3p, hsa-miR-106a-5p, hsa-miR-8072, hsa-miR-6864-5p, hsa-miR-423-5p,
hsa-miR-1179, hsa-miR-27b-3p, hsa-miR-27a-3p, hsa-miR-4467, hsa-miR-642a-5p, hsa-miR-20a-5p, hsa-miR-378a-3p, hsa-miR-144-5p, hsa-miR-5006-3p, hsa-miR-3187-5p, hsa-miR-125a-5p, hsa-miR-3183, hsa-miR-335-3p, hsa-miR-6126, hsa-miR-605-5p, hsa-miR-484, hsa-miR-6853-5p, hsa-miR-7152-5p, hsa-miR-4310, hsa-miR-675-5p, hsa-miR-3160-5p, hsa-miR-4530, hsa-miR-5189-5p, hsa-miR-215-5p, hsa-miR-155-5p,
hsa-miR-6885-3p, hsa-miR-3978, hsa-miR-8485, hsa-miR-3180-5p, hsa-miR-218-5p, hsa-miR-4497, hsa-miR-193b-3p, hsa-miR-4292, hsa-miR-1285-3p, hsa-miR-4723-3p
